RISC complex
Homo sapiens, Harmonizome dataset GO Cellular Component Annotations 2023

A ribonucleoprotein complex that contains members of the Argonaute family of proteins, small interfering RNAs (siRNAs) or microRNAs (miRNAs), and miRNA or siRNA-complementary mRNAs, in addition to a number of accessory factors. The RISC complex is involved in posttranscriptional repression of gene expression through downregulation of translation or induction of mRNA degradation. (Gene Ontology, GO_0016442)

Link: http://amigo.geneontology.org/amigo/term/GO:0016442
Set type: cellular component
Association: gene-cellular component associations from curated gene annotations
Measurement: association by literature curation

Genes (14):
- AGO4 (argonaute RISC component 4)
- TARBP2 (TARBP2 subunit of RISC loading complex)
- AGO1 (argonaute RISC component 1)
- DICER1 (dicer 1, ribonuclease III)
- AGO3 (argonaute RISC catalytic component 3)
- DHX9 (DExH-box helicase 9)
- DDX6 (DEAD-box helicase 6)
- AGO2 (argonaute RISC catalytic component 2)
- EIF4E (eukaryotic translation initiation factor 4E)
- LIMD1 (LIM domain containing 1)
- DCP2 (decapping mRNA 2)
- XPO5 (exportin 5)
- TNRC6A (trinucleotide repeat containing adaptor 6A)
- PRKRA (protein activator of interferon induced protein kinase EIF2AK2)
